Gene set: bcl2l14
Organism: Homo sapiens
Source: Harmonizome dataset GeneRIF Biological Term Annotations
Set type: biological term
Association: gene-biological term associations from literature-supported statements describing functions of genes
Measurement: association by literature curation
BCL2-like 14 (apoptosis facilitator). The protein encoded by this gene belongs to the BCL2 protein family. BCL2 family members form hetero- or homodimers and act as anti- or pro-apoptotic regulators that are involved in a wide variety of cellular activities. Overexpression of this gene has been shown to induce apoptosis in cells. Three alternatively spliced transcript variants encoding two distinct isoforms have been reported for this gene. [provided by RefSeq, May 2009] (NCBI Entrez Gene Database, 79370)

Genes (5):
CREBL2 CDKN1B LRP6 BCL2L14 DUSP16
